Organism: Homo sapiens
Source: Human Phenotype Ontology gene annotations

Genes with this phenotype in their diseases (1):
- GNE (glucosamine (UDP-N-acetyl)-2-epimerase/N-acetylmannosamine kinase): GNE myopathy (ORPHA:602, occasional)

Further genes annotated to more specific terms (2):
CDC42BPB, WT1

Phenotype: Abnormal right hemidiaphragm morphology
Identifier: HP:0040047
Synonyms: Abnormality of the right hemidiaphragm
Parent terms: is a Abnormal hemidiaphragm morphology
Child terms with annotated genes: Aplasia of the right hemidiaphragm (2)
